dense core granule exocytosis
Mus musculus, Gene Ontology annotations

The secretion of molecules (e.g. neuropeptides, insulin-related peptides or neuromodulators such as serotonin and dopamine) contained within a membrane-bounced dense core granule by fusion of the granule with the plasma membrane of a cell in response to increased cytosolic calcium levels.

Identifier: GO:1990504
Synonyms: dense core vesicle exocytosis
Parent terms: is a calcium-ion regulated exocytosis; is a dense core granule localization; is a establishment of vesicle localization
Child terms with annotated genes: dense core granule priming (4); neuronal dense core vesicle exocytosis (10)
Aspect: biological process
Evidence codes: IEA electronic annotation; IMP mutant phenotype

Genes annotated directly (3):
- Cadps2 (Ca2+-dependent activator protein for secretion 2): involved in, IEA
- Cadps (Ca2+-dependent secretion activator): involved in, IEA
- Stxbp1 (syntaxin binding protein 1): acts upstream of or within, IMP (occurs in adrenal medulla chromaffin cell) PMID:11545717

Further genes annotated to more specific terms (10):
- Rims1 (regulating synaptic membrane exocytosis 1)
- Snap25 (synaptosomal-associated protein 25)
- Stxbp2 (syntaxin binding protein 2)
- Stxbp3 (syntaxin binding protein 3)
- Syt10 (synaptotagmin X)
- Syt6 (synaptotagmin VI)
- Unc13a (unc-13 homolog A)
- Unc13b (unc-13 homolog B)
- Unc13c (unc-13 homolog C)
- Unc13d (unc-13 homolog D)
